# PMC10030845__F1

Organism: Homo sapiens
Source: Harmonizome dataset PFOCR Pathway Figure Associations 2024
Set type: pathway
Association: protein-pathway associations extracted from figures in published literature
Measurement: association by literature curation

Inflammasome and pyroptosis in autoimmune liver diseases (Pathway Figure Optical Character Recognition, )

Genes (7):
- GSDMD (gasdermin D)
- MYD88 (MYD88 innate immune signal transduction adaptor)
- NLRC4 (NLR family CARD domain containing 4)
- NLRP1 (NLR family pyrin domain containing 1)
- NLRP3 (NLR family pyrin domain containing 3)
- NLRP6 (NLR family pyrin domain containing 6)
- TLR4 (toll like receptor 4)

Study: PMC10030845
Link: https://pfocr.wikipathways.org/figures/PMC10030845__F1.html
